Organism: Homo sapiens
Source: Enrichr library Rummagene transcription factors
Set type: gene sets mined from supplementary tables of open-access papers
Resource: https://rummagene.com/

Genes (105):
ABCA1, ADCY6, ADCY7, AGK, ALPK3, ANGPT1, ANXA9, BCKDHB, BSN, CA1, CALCRL, CDC14A, CDH23, CDK6, CELA1, CELSR1, CELSR2, CEP164, CEP43, CLEC10A, CRPPA, CYFIP2, DNAH10, DNAH11, DNAH17,
EEF2K, EHF, FBXL20, FRMPD1, GATA2, GNA14, GNAT2, GRHL2, HECTD4, HELB, HIVEP3, ICA1L, ICAM2, IGF1R, IL33, INF2, IQGAP2, ITPRIP, KCNC4, KIT, LIMD1, LYL1, LYRM9, MAP1A, MAP3K6,
MAPK1, MECP2, MED28, MMP14, MRE11, MTHFD1, NCBP3, NDUFS1, NFASC, NFIX, NOS1, NRDE2, PDCD11, PDZK1, PDZK1P1, POLR1E, PPP1R12B, PRRC2B, PTPRS, PTPRT, PUS7L, RAD51B, RBM28, RCC2, SASH3,
SDHC, SDK1, SDK2, SLC41A3, SLC4A8, SLC7A7, SPRYD4, SPTBN1, SRCAP, SRGAP1, SRM, ST6GALNAC3, TAF1D, TCEANC2, TCF3, TENM4, TGM2, TIMELESS, TMCC3, TNXA, TNXB, UCK2, URB1, USP2, USP40,
WWC2, ZBTB38, ZNF268, ZNF484, ZNF710

Set: PMC7927886-2019 239970 BOUSSAID SUPPL TABS2.xlsx-GATA1 Targets - genesets-Unnamed 7 GATA1
Study: PMC7927886
